Relations of Homo sapiens SSU72 in curated interaction databases, through Pathway Commons

SSU72 interacts with ACAT2 (BioGRID) [PMID 22939629]; BCAR1 (BioGRID) [PMID 33001583]; BRD4 (BioGRID) [PMID 32416067]; CAPN2 (BioGRID) [PMID 35831314]; CCNF (BioGRID) [PMID 33729478]; CDKN2AIP (IntAct/BioGRID) [PMID 27880917]; CPSF1 (IntAct/BioGRID) [PMID 27880917]; CPSF2 (IntAct/BioGRID) [PMID 27880917]; CPSF3 (IntAct/BioGRID) [PMID 27880917]; CPSF6 (BioGRID) [PMID 35271311]; CRELD2 (BioGRID) [PMID 35831314]; CSTF2 (IntAct/BioGRID) [PMID 27880917]; CSTF3 (IntAct/BioGRID) [PMID 27880917]; DNPH1 (BioGRID) [PMID 22939629]; ELP5 (IntAct/BioGRID) [PMID 27880917]; EN1 (BioGRID) [PMID 33961781]; EPB41L5 (BioGRID) [PMID 33961781]; FAS (BioGRID) [PMID 34917906]; FOS (IntAct/BioGRID) [PMID 25609649]; H2AC18 (IntAct/BioGRID) [PMID 27880917]; H2AC19 (IntAct/BioGRID) [PMID 27880917]; HNF4A (BIND) [PMID 14988562]; HNRNPL (IntAct/BioGRID) [PMID 27880917]; HTT (IntAct/BioGRID) [PMID 32814053, 35831314]; KYNU (BioGRID) [PMID 22939629].
SSU72 interacts with LACTB2 (BioGRID) [PMID 22939629]; MAPK8 (BioGRID) [PMID 21988832]; MAPK9 (BioGRID) [PMID 21988832]; MIDEAS (BioGRID) [PMID 35831314]; NCAPG2 (BioGRID) [PMID 26344197]; NCOA5 (IntAct/BioGRID) [PMID 27880917]; NUDCD2 (BioGRID) [PMID 22939629]; PCF11 (IntAct/BioGRID) [PMID 27880917]; POLR2A (BioGRID) [PMID 20861839]; POU3F1 (BioGRID) [PMID 33961781]; PPP1CB (BioGRID) [PMID 26344197]; PRDX6 (BioGRID) [PMID 22939629]; PRKN (BioGRID) [PMID 35987950]; PRM3 (BioGRID) [PMID 33961781]; PTGES3 (BioGRID) [PMID 22939629]; RAD21 (IntAct/BioGRID) [PMID 20818333]; RRP1B (IntAct) [PMID 20926688]; SEC23IP (BioGRID) [PMID 22939629]; SKP1 (BioGRID) [PMID 26344197]; SMC1A (IntAct/BioGRID) [PMID 20818333]; SMC3 (IntAct/BioGRID) [PMID 20818333]; SPANXN4 (BioGRID) [PMID 33961781]; STAG2 (IntAct/BioGRID) [PMID 20818333]; STXBP2 (BioGRID) [PMID 22939629]; SYMPK (IntAct/DIP/BioGRID) [PMID 20861839, 27880917].
SSU72 interacts with THOP1 (BioGRID) [PMID 22939629]; TIPRL (BioGRID) [PMID 22939629]; TOP3B (BioGRID) [PMID 35748872]; TPI1 (BioGRID) [PMID 22939629]; TRIM25 (BioGRID) [PMID 29117863]; TRIM28 (BioGRID) [PMID 29955894]; TRIO (BioGRID) [PMID 26344197]; UBE2H (BioGRID) [PMID 22939629]; UGGT1 (BioGRID) [PMID 26344197]; UIMC1 (IntAct/BioGRID) [PMID 19615732]; VCL (BioGRID) [PMID 22939629]; XPO1 (BioGRID) [PMID 22939629]; ZNF638 (IntAct/BioGRID) [PMID 27880917]; ZRANB1 (BioGRID) [PMID 35944360].
SSU72 is in a complex with POLR2A (CORUM) [PMID 20861839]; SYMPK (CORUM) [PMID 20861839].